Organism: Homo sapiens
Source: Rat Genome Database disease ontology annotations
Evidence codes: EXP inferred from experiment; IAGP association of genotype and phenotype

Genes annotated directly (1):
- CTSA (cathepsin A): EXP from CTD; IAGP from ClinVar; IAGP from OMIM; 11 more

Disease: galactosialidosis
A lysosomal storage disease that is characterized by combined deficiency of beta-galactosidase and neuraminidase that has material basis in homozygous or compound heterozygous mutation in the CTSA gene on chromosome 20q13.
Identifier: DOID:0080540
Synonyms: cathepsin A deficiency; COMBINED DEFICIENCY OF SIALIDASE AND BETA GALACTOSIDASE; deficiency of cathepsin A; Goldberg syndrome; GSL; Lysosomal Protective Protein Deficiency
Parent terms: is a lysosomal storage disease
